# Chromosome 21 monosomy

Organism: Homo sapiens
Source: Enrichr library Rare Diseases AutoRIF ARCHS4 Predictions
Set type: genes associated with a disease
Resource: https://amp.pharm.mssm.edu/geneshot/

Genes (200):
ABL1, ACTN1, ACVRL1, ADAM9, ADAMTS2, ADAMTS7, ADCY6, ADGRA2, AFAP1, AFF4, ANGPTL2, APLN, APLP2, APP, ARHGAP21, ARHGAP35, ARHGEF17, ATP2B4, ATRN, BCAR1, BMP1, BMPR2, BOK, CALD1, CALU,
CAV1, CAVIN1, CCN2, CD151, CD248, CD93, CDC42BPB, CDC50A, CDH11, CKAP4, CLEC14A, CLIC4, CLMP, CNOT12, COL12A1, COL16A1, COL18A1, COL1A2, COL3A1, COL4A1, COL4A2, COL5A1, COL5A2, COL6A1, COL6A2,
COL6A3, COPG1, CRIM1, CSRP1, CTIF, CTNNA1, CTNND1, DAB2, DAB2IP, DAG1, DBN1, DCHS1, DDR2, DKK3, DLC1, DOCK1, DOCK6, DST, DYNC1H1, DYNC1LI2, ECE1, EDIL3, EFEMP1, EFEMP2, EHD2,
EMILIN1, ENG, EPAS1, EPB41L2, EVC, EXOC6B, EXT1, FBLIM1, FBN1, FERMT2, FKBP10, FKBP9, FN1, FNDC3B, FRMD6, FSTL1, FZD4, GASK1B, GNG12, GPR107, HDLBP, HEG1, HHIP, HSPG2, HTRA1,
HYAL2, IL6ST, ITGA5, ITGAV, ITGB1, JCAD, KANK2, KIF13A, KIRREL1, LAMA4, LAMB1, LAMB2, LAMC1, LOXL2, LRP1, LTBP1, LTBP2, MACF1, MAP4, MCAM, MEGF8, MFGE8, MMP14, MMP2, MMRN2,
MPZL1, MRC2, MXRA8, MYL9, MYO1C, MYOF, NCKAP1, NDST1, NFE2L1, NID1, NID2, NPTN, NRP1, NTN4, PALM2AKAP2, PARVA, PCDH1, PCDHGB5, PCOLCE, PDGFRB, PHLDB1, PLOD1, PLXND1, PTK7, PTPRB,
PTPRK, PTPRM, PVR, PXDN, RAB11FIP5, RAI14, RASIP1, RCN1, RCN3, ROBO4, RPS6KA2, RTN4, RUSC2, SASH1, SCARB2, SEC61A1, SELENON, SERPINH1, SH3BP4, SH3PXD2A, SH3PXD2B, SHC1, SLC12A4, SORT1, SPARC,
SPOCK1, SPTAN1, SPTBN1, SRPX, STARD13, TAGLN, TEAD1, TGFBR2, THBS1, THY1, TIE1, TIMP2, TJP1, TNS2, TPM4, TRAM2, TRIO, TSPAN9, VAT1, VCL, WDFY3, WWC2, ZC3H7B, ZCCHC24, ZFYVE9
